GO term: renal system development
Species: Xenopus tropicalis
Database: Gene Ontology annotations
Description: The process whose specific outcome is the progression of the renal system over time, from its formation to the mature structure. The renal system maintains fluid balance and contributes to electrolyte balance, acid/base balance, and disposal of nitrogenous waste products. In humans, the renal system comprises a pair of kidneys, a pair of ureters, urinary bladder, urethra, sphincter muscle and associated blood vessels.
Identifier: GO:0072001
Parent terms: is a system development; is a animal gross anatomical part developmental process
Child terms with annotated genes: kidney development (40); renal filtration cell differentiation (2); renal tubule development (8); renal system vasculature development (1)
Aspect: biological process
Evidence codes: IBA biological aspect of ancestor

Genes annotated directly (1):
- nphs2 (NPHS2 podocin): involved in, IBA

Further genes annotated to more specific terms (40):
- bmp7 (bone morphogenetic protein 7, gene 1)
- cep290 (centrosomal protein 290)
- cirbp (cold inducible RNA binding protein)
- col18a1 (collagen type XVIII alpha 1)
- cpeb3 (cytoplasmic polyadenylation element binding protein 3)
- dlg5 (discs large homolog 5)
- dnajc15 (DnaJ heat shock protein family (Hsp40) member C15)
- foxc1 (forkhead box C1)
- gdf6 (growth differentiation factor 6)
- greb1l (GREB1 like retinoic acid receptor coactivator)
- hey1 (hes related family bHLH transcription factor with YRPW motif 1)
- ift172 (intraflagellar transport 172)
- ift70a (intraflagellar transport 70a)
- ift80 (intraflagellar transport 80)
- ift88 (intraflagellar transport 88)
- irx1 (iroquois homeobox 1)
- irx3 (iroquois homeobox 3)
- kif26b (kinesin family member 26B)
- LOC100495290 (collagen alpha-1(I) chain)
- mecr (mitochondrial trans-2-enoyl-CoA reductase)
- myo1e (myosin IE, gene 1)
- ndrg1 (N-myc downstream regulated 1)
- nphp3 (nephronophthisis 3 (adolescent))
- nup85 (nucleoporin 85kDa)
- osr1 (odd-skipped related transcription factor 1)
- osr2 (odd-skipped related transcription factor 2)
- ptpro (protein tyrosine phosphatase, receptor type O)
- sall1 (spalt-like transcription factor 1)
- sox7 (SRY-box 7)
- srgap2 (SLIT-ROBO Rho GTPase activating protein 2)
- sulf1 (sulfatase 1)
- sulf2 (sulfatase 2)
- tcf21 (transcription factor 21)
- tfap2a (transcription factor AP-2 alpha)
- tfap2b (transcription factor AP-2 beta)
- triap1 (TP53 regulated inhibitor of apoptosis 1)
- wnt11 (Wnt family member 11)
- wt1 (WT1 transcription factor)
- zfp36l2 (ZFP36 ring finger protein-like 2)
- zmym2 (zinc finger MYM-type containing 2)
